Pathway: beta-barrel pathway of mitochondrial protein import
Species: Homo sapiens
Database: Rat Genome Database Pathway Ontology annotations
Description: The mitochondrial protein import thereby beta-barrel proteins of the outer mitochondrial membrane are sorted and assembled.
Identifier: PW:0002140
Parent terms: is a mitochondrial protein import pathway
Evidence codes: TAS traceable author statement

Genes annotated directly (15):
- TOMM22 (translocase of outer mitochondrial membrane 22): TAS PMID:25305573
- TOMM7 (translocase of outer mitochondrial membrane 7): TAS PMID:25305573
- TOMM6 (translocase of outer mitochondrial membrane 6): TAS PMID:25305573
- SAMM50 (SAMM50 sorting and assembly machinery component): TAS PMID:25305573
- MTX2 (metaxin 2): TAS PMID:25305573
- TOMM70 (translocase of outer mitochondrial membrane 70): TAS PMID:25305573
- MTX1 (metaxin 1): TAS PMID:25305573
- TIMM13 (translocase of inner mitochondrial membrane 13): TAS PMID:25305573
- TOMM40 (translocase of outer mitochondrial membrane 40): TAS PMID:25305573
- TIMM9 (translocase of inner mitochondrial membrane 9): TAS PMID:25305573
- TOMM20 (translocase of outer mitochondrial membrane 20): TAS PMID:25305573
- TIMM8A (translocase of inner mitochondrial membrane 8A): TAS PMID:25305573
- TIMM8B (translocase of inner mitochondrial membrane 8 homolog B): TAS PMID:25305573
- TIMM10 (translocase of inner mitochondrial membrane 10): TAS PMID:25305573
- TOMM5 (translocase of outer mitochondrial membrane 5): TAS PMID:25305573
